Gene list: PMC4259860 F7
Species: Homo sapiens
Database: Enrichr library PFOCR Pathways 2023
Study: PMC4259860
Set type: genes read from a pathway figure of a published paper
Resource: https://pfocr.wikipathways.org/

Genes (21):
- EIF3H (eukaryotic translation initiation factor 3 subunit H)
- ERP29 (endoplasmic reticulum protein 29)
- DLST (dihydrolipoamide S-succinyltransferase)
- PGLS (6-phosphogluconolactonase)
- GSS (glutathione synthetase)
- ENO1B
- DLD (dihydrolipoamide dehydrogenase)
- VCL (vinculin)
- GSN (gelsolin)
- SEC24D (SEC24 homolog D, COPII component)
- VIM (vimentin)
- GAPDH (glyceraldehyde-3-phosphate dehydrogenase)
- APRT (adenine phosphoribosyltransferase)
- SNX6 (sorting nexin 6)
- GAPDH-PS15
- MSN (moesin)
- NARS1 (asparaginyl-tRNA synthetase 1)
- SEPTIN11 (septin 11)
- ENO1 (enolase 1)
- MTHFD1 (methylenetetrahydrofolate dehydrogenase, cyclohydrolase and formyltetrahydrofolate synthetase 1)
- ALDOA (aldolase, fructose-bisphosphate A)
